Chandipura virus I653514: curated Gene Ontology annotations
Source: UniProt-GOA
Evidence codes: IPI physical interaction; ISS sequence or structural similarity

host cell cytoplasm (cellular component, GO:0030430)
- L (RNA-directed RNA polymerase L): located in, ISS
- N (Nucleoprotein): located in, ISS
- P (Phosphoprotein): located in, ISS
- M (Matrix protein): located in, ISS

host cell endomembrane system (cellular component, GO:0033645)
- M: located in, ISS

host cell membrane (cellular component, GO:0033644)
- G (Glycoprotein): located in, ISS

host cell nuclear membrane (cellular component, GO:0044200)
- M: located in, ISS

host cell nucleus (cellular component, GO:0042025)
- M: located in, ISS

virion membrane (cellular component, GO:0055036)
- G: located in, ISS

negative stranded viral RNA replication (biological process, GO:0039689)
- L: involved in, ISS

GTPase activity (molecular function, GO:0003924)
- L: enables, ISS

protein binding (molecular function, GO:0005515)
- M: enables, IPI with UniProtKB:O95476 PMID:25944354; enables, IPI with UniProtKB:P61221 PMID:25944354; enables, IPI with UniProtKB:Q9Y295 PMID:25944354
